Organism: Pseudomonas aeruginosa PAO1
Source: Gene Ontology annotations
Aspect: biological process
Evidence codes: IBA biological aspect of ancestor; IDA direct assay; IGC genomic context; IMP mutant phenotype

Genes annotated directly (11):
- atuA (hypothetical protein): involved in, IMP PMID:20490788
- atuC (geranyl-CoA carboxylase subunit beta): involved in, IDA PMID:18469096
- atuD (citronellyl-CoA dehydrogenase): involved in, IDA PMID:18310025; IMP PMID:18310025
- atuE (isohexenylglutaconyl-CoA hydratase): involved in, IBA; IGC PMID:18310025
- atuF (geranyl-CoA carboxylase subunit alpha): involved in, IDA PMID:18469096
- atuG (short-chain dehydrogenase): involved in, IGC PMID:18310025
- atuR (atu genes repressor): involved in, IDA PMID:20487029
- liuC (gamma-carboxygeranoyl-CoA hydratase): involved in, IMP PMID:16820476; IBA
- liuD (methylcrotonyl-CoA carboxylase subunit alpha): involved in, IMP PMID:16820476
- liuE (3-hydroxy-3-isohexenylglutaryl-CoA/hydroxy-methylglutaryl-CoA lyase): involved in, IMP PMID:19459965
- PA1535 (acyl-CoA dehydrogenase): involved in, IDA PMID:20490788

GO term: terpene catabolic process
The chemical reactions and pathways resulting in the breakdown of terpenes, any of a large group of hydrocarbons made up of isoprene units.
Identifier: GO:0046247
Synonyms: terpene breakdown; terpene catabolism; terpene degradation
Parent terms: is a isoprenoid catabolic process; is a terpene metabolic process; is a hydrocarbon catabolic process
